# PB-28

Organism: Homo sapiens
Source: Probes & Drugs

Targets (15):
- ABCB1 (ATP binding cassette subfamily B member 1): cellular pActivity 6.26
- ADRA2A (adrenoceptor alpha 2A): biochemical pActivity 5.82
- ADRA2B (adrenoceptor alpha 2B): biochemical pActivity 5.03
- ADRA2C (adrenoceptor alpha 2C): biochemical pActivity 6.32
- CHRM1 (cholinergic receptor muscarinic 1): biochemical pActivity 4.63
- CHRM2 (cholinergic receptor muscarinic 2): biochemical pActivity 5.32
- CHRM3 (cholinergic receptor muscarinic 3): biochemical pActivity 4.71
- CHRM4 (cholinergic receptor muscarinic 4): biochemical pActivity 5.4
- CHRM5 (cholinergic receptor muscarinic 5): biochemical pActivity 5.45
- DRD2 (dopamine receptor D2): biochemical pActivity 6.22
- EBP (EBP cholestenol delta-isomerase): biochemical pActivity 8.08
- HTR1A (5-hydroxytryptamine receptor 1A): biochemical pActivity 7.54
- KCNH2 (potassium voltage-gated channel subfamily H member 2): cellular pActivity 6.0
- SIGMAR1 (sigma receptor chaperone 1): biochemical pActivity 8.7; cellular pActivity 7.89
- TMEM97 (transmembrane protein 97): agonist; biochemical pActivity 8.3
